Organism: Mus musculus
Source: Alliance of Genome Resources disease annotations
Evidence codes: IEA electronic annotation

Associated genes (1):
- Chrnb1 (cholinergic receptor nicotinic beta 1 subunit): implicated via orthology, IEA based on CHRNB1 (Hsa)

Disease: congenital myasthenic syndrome 2A
A congenital myasthenic syndrome characterized by autosomal dominant inheritance of postsynaptic neuromuscular junction defects, early-onset progressive muscle weakness, and prolonged opening and activity of the acetylcholine receptor channel that has material basis in heterozygous mutation in the CHRNB1 gene on chromosome 17p13.
Identifier: DOID:0110681
Synonyms: CMS2A; CMS IIA; congenital myasthenic syndrome 2A slow-channel
Parent terms: is a autosomal dominant disease; is a congenital myasthenic syndrome
